antigen transcytosis by m cells in mucosal-associated lymphoid tissue
Homo sapiens, Harmonizome dataset GO Biological Process Annotations

The process of antigen transcytosis carried out by M cells in the mucosal-associated lymphoid tissue (MALT). Transcytosis is the process of the directed movement of endocytosed material through the cell and its exocytosis from the plasma membrane at the opposite side. M cells are specialized epithelia cells with a microfold structure that are adept at moving antigens from the gut lumen to antigen presenting cells in the MALT. (Gene Ontology, GO_0002412)

Link: http://amigo.geneontology.org/amigo/term/GO:0002412
Set type: biological process
Association: gene-biological process associations from curated gene annotations
Measurement: association by literature curation

Genes (1):
GP2
